# HMX3 (H6 family homeobox 3)

Organism: Homo sapiens
Source: ChEA3 tissue library, breast
Content: genes co-expressed with the factor in samples of this tissue

Co-expressed genes (299):
OR2S2, HSPD1P14, DNAJC19P9, RP11-468N14.6, MTND6P1, OR5D3, AC008173.1, RP11-703P11.1, MIPEPP2, PIGPP2, RPS15AP7, OR4S2, OR4C50P, OR7G15P, OR10AB1P, RP1-127L4.10, GAPDHP34, C11orf42, CIMIP7, OR10J1, PRSS58, RPA2P2, RP11-432M8.1, RP11-548K12.12, OR13C7,
OR4C2P, MTCO2P6, OR2AT2P, RP11-147B8.1, OR9M1P, MIX23P2, USF2, ATG3P1, OR52H2P, AMELY, UBQLN3, OR4D1, SIGLEC7, BMS1P21, FDPSP6, RP11-30P21.2, OR2M7, OR2AM1P, CTD-2533K21.3, SLCO3A1, RCVRN, TPM3P3, RPS23P1, GPR6, KCNJ18,
IGLV8OR8-1, OR4D2, MT1JP, RP11-308N19.5, RP11-235D19.4, RP11-611O2.2, RP11-125H8.1, OR7G3, CCDC70, RNF157, CTD-2620I22.2, OR8T1P, PTTG2, C16orf90, OR1L6, RP11-632K21.3, OR7E148P, RP11-40H19.1, NAB2, RP11-558F24.2, SOX30, LHX5, RBM17P3, HK2P1, RP11-548K12.13,
OR11H4, DUSP26, RP11-494M8.1, TSKS, OR52Z1, ABHD17AP4, CFAP65, OR2T34, AP004289.2, RTL1, FSHB, OR10J8P, RP11-747I9.1, HROB, OR10J3, COX6CP2, RP11-456N14.6, CACNA1I, BTF3P11, OR2F1, RBM22P12, OR3A1, GGT7, ENO4, RP11-384B12.2,
OR4D7P, KCTD8, RP11-265B8.5, SLC10A4, AC006026.9, DLG4, RP11-560I19.2, OR8C1P, GPR45, OR1J1, OR52N4, PRKACG, NDUFS8, NRXN1, RP1-142F18.2, CACYBPP1, CTNND2, RP11-735A19.2, TAAR8, SLC16A6P1, EEF1A1P32, CCDC60, GJA8, RP11-368M16.10, FOXB2,
CYP26A1, FAM27E3, DUX4L4, C22orf31, OR2D2, OR7C2, AC108938.5, OR7A3P, CTD-2613O8.1, KCNG2, SIGLEC17P, IFITM5, CTD-2290P7.1, NPM1P10, NYAP1, RP11-178D12.2, MRPS11P1, RP11-452K12.6, PITPNM2, CAMKV, CTD-2270N23.1, KDM4E, CNGA2, RABEPKP1, RPL7P34,
ZNF736P9Y, BRD7P2, GTF3AP1, HNRNPCP3, CTD-2054N24.1, SYT2, RPSAP44, AP1B1P1, ASIC5, PGAM2, RP11-306K13.1, BHLHE22, SPRR2B, EEF1A1P33, NDFIP1P1, FAM186B, PGAM1P5, OR52K3P, RP11-173G21.1, C1QL4, RP11-69L16.5, KLF7P1, OR52U1P, ULBP3, CH507-210P18.3,
NPM1P17, AC092573.2, ADRA1A, KLF7, VEZF1P1, ARMC12, OR10J2P, RP11-6L6.2, MAP2K4P1, CCL15, R3HDM2P2, HNRNPCP7, FEV, SSU72L6, TTC9B, ACOD1, NAP1L5, SPATC1, SERTM1, VSX2, AAAS, TRAV13-2, AC115115.4, KCNQ4, OR51D1,
FEZF1, SAP18P2, CRYBA1, OR52E8, OR4C6, RP11-341A11.3, TRPM3, KCNMB2, ARMH4, MTCO1P31, OR2AT1P, RP11-973N13.2, KLF16, ISL2, RP11-249L12.1, CD2BP2, OR2T6, MTCO1P6, IGHV1OR15-9, SPRR2F, SIRPAP1, TGFB1, LSM7, RP11-358N4.3, OR52E5,
RP4-576H24.4, MT1M, RPL7AP6, AC012497.2, AKAP3, RP11-134E15.2, CHTF8P1, LRFN1, AC005559.3, TCP11X3P, RHOH, PPP1R2B, GRIK4, RP11-497J7.1, PABPC1L2A, SST, RP3-348I23.3, OR1E3, SALL4P1, OR11H7, EEF1A1P42, DNAI1, ABCF2P1, CTD-3162L10.5, FRZB,
RP11-401E5.2, PAPPA2, OR2T3, RP11-241F15.5, UNC5CL, KDM3A, GRIN2A, GRIN2D, CA15P2, RPE65, RBM10, WRAP53, NTRK3, OR52K2, PM20D1, ZSWIM9, TULP1, ATXN7L2, AC018738.2, CCDC134, TMEM196, MAPKAPK3, ELOA3BP, AKR1B1P7, FMO6P,
TARDBPP2, PHF2, OR5AP1P, EEF1A1P27, SOX14, DQX1, SCN5A, CFL1P4, VPS35P1, MYBPH, RXFP3, TM6SF2, RPL7P20, DMAC2, GARIN2, RP11-347C18.4, KLK13, HNRNPKP4, PDE11A, ADAT3, GOLGA8T, MYLKP1, SNAP23P1, DMRTC1
